Organism: Homo sapiens
Source: Harmonizome dataset GeneRIF Biological Term Annotations
Set type: biological term
Association: gene-biological term associations from literature-supported statements describing functions of genes
Measurement: association by literature curation

Genes (67):
- ABAT (4-aminobutyrate aminotransferase)
- ACTN3 (actinin alpha 3)
- ADAMTS1 (ADAM metallopeptidase with thrombospondin type 1 motif 1)
- ADIPOQ (adiponectin, C1Q and collagen domain containing)
- AKR1D1 (aldo-keto reductase family 1 member D1)
- ALDH7A1 (aldehyde dehydrogenase 7 family member A1)
- AMPD3 (adenosine monophosphate deaminase 3)
- APOA1 (apolipoprotein A1)
- APOB (apolipoprotein B)
- APOE (apolipoprotein E)
- CCL3 (C-C motif chemokine ligand 3)
- CCN2 (cellular communication network factor 2)
- CETP (cholesteryl ester transfer protein)
- COMT (catechol-O-methyltransferase)
- CTNNB1 (catenin beta 1)
- CYP24A1 (cytochrome P450 family 24 subfamily A member 1)
- DDIT3 (DNA damage inducible transcript 3)
- DPYS (dihydropyrimidinase)
- EDN1 (endothelin 1)
- EEF1A1 (eukaryotic translation elongation factor 1 alpha 1)
- EGLN3 (egl-9 family hypoxia inducible factor 3)
- F2RL1 (F2R like trypsin receptor 1)
- FN1 (fibronectin 1)
- FOXO3 (forkhead box O3)
- GM2A (ganglioside GM2 activator)
- HMOX1 (heme oxygenase 1)
- HYAL2 (hyaluronidase 2)
- IDO2 (indoleamine 2,3-dioxygenase 2)
- IGF1 (insulin like growth factor 1)
- IGFBP2 (insulin like growth factor binding protein 2)
- IL10 (interleukin 10)
- IL1B (interleukin 1 beta)
- IL6 (interleukin 6)
- IL6R (interleukin 6 receptor)
- LIPG (lipase G, endothelial type)
- LMNA (lamin A/C)
- LRP1 (LDL receptor related protein 1)
- LRP5 (LDL receptor related protein 5)
- LRRK2 (leucine rich repeat kinase 2)
- MAPK1 (mitogen-activated protein kinase 1)
- MIR558 (microRNA 558)
- MMP1 (matrix metallopeptidase 1)
- MMP13 (matrix metallopeptidase 13)
- MTAP (methylthioadenosine phosphorylase)
- NFKB1 (nuclear factor kappa B subunit 1)
- NMU (neuromedin U)
- NOS1 (nitric oxide synthase 1)
- NPW (neuropeptide W)
- NR1D1 (nuclear receptor subfamily 1 group D member 1)
- NR3C1 (nuclear receptor subfamily 3 group C member 1)
- PPARG (peroxisome proliferator activated receptor gamma)
- PRKCZ (protein kinase C zeta)
- PTGER4 (prostaglandin E receptor 4)
- RELA (RELA proto-oncogene, NF-kB subunit)
- RENBP (renin binding protein)
- RETN (resistin)
- S100A8 (S100 calcium binding protein A8)
- S100A9 (S100 calcium binding protein A9)
- SAT1 (spermidine/spermine N1-acetyltransferase 1)
- SHC1 (SHC adaptor protein 1)
- SOST (sclerostin)
- STK11 (serine/threonine kinase 11)
- TLR2 (toll like receptor 2)
- TLR4 (toll like receptor 4)
- TNF (tumor necrosis factor)
- TNFSF11 (TNF superfamily member 11)
- TOR1A (torsin family 1 member A)

Set: catabolic
